Organism: Caenorhabditis elegans
Source: WormEnrichr library RNAi Phenotypes WormBase 2018
Set type: genes associated with a phenotype

Genes (34):
atx-2, bud-31, cacn-1, cus-2, D2045.5, ddx-15, F37C12.14, fbf-1, fbf-2, gld-3, ima-3, K09E4.1, mag-1, mdf-1, mdf-2, mog-1, mog-3, mog-4, mog-5, mog-7, mtr-4, ncbp-2, prp-17, puf-8, rab-18,
rnp-4, rnp-6, rnp-8, rsr-2, sap-49, uaf-1, Y65B4A.8, Y82E9BR.2, yju-2

Gene list: masculinization of germline WBPhenotype:0000683
